vacuole fusion, non-autophagic
Sus scrofa, Gene Ontology annotations

The fusion of two vacuole membranes to form a single vacuole.

Identifier: GO:0042144
Synonyms: homotypic vacuole fusion; homotypic vacuole fusion (non-autophagic); homotypic vacuole fusion, non-autophagic; vacuole fusion (non-autophagic)
Parent terms: is a vacuole fusion
Aspect: biological process
Evidence codes: IBA biological aspect of ancestor

Genes annotated directly (2):
- VPS16 (VPS16 core subunit of CORVET and HOPS complexes): involved in, IBA
- YKT6 (YKT6 v-SNARE homolog): involved in, IBA
